microRNA set: GO0060070 canonical wnt receptor signaling pathway
Species: Homo sapiens
Database: miEAA, miRWalk GO mature

microRNAs (145):
hsa-let-7a-5p, hsa-let-7b, hsa-let-7b-5p, hsa-let-7c, hsa-let-7c-5p, hsa-let-7e, hsa-let-7e-5p, hsa-let-7f-5p, hsa-let-7g-5p, hsa-miR-1-3p, hsa-miR-101-3p, hsa-miR-103a-3p, hsa-mir-106a, hsa-mir-106b, hsa-miR-106b-5p, hsa-miR-107, hsa-miR-10a-5p, hsa-miR-122-5p, hsa-miR-1226-3p, hsa-miR-124-3p, hsa-miR-125b-5p, hsa-miR-128-3p, hsa-miR-129-2-3p, hsa-miR-129-5p, hsa-miR-1296-5p,
hsa-miR-1301-3p, hsa-miR-130b-3p, hsa-miR-132-3p, hsa-miR-135a-5p, hsa-miR-135b-5p, hsa-miR-137-3p, hsa-miR-138-5p, hsa-miR-141-3p, hsa-miR-144-3p, hsa-miR-145-5p, hsa-miR-148a-3p, hsa-miR-148b-3p, hsa-miR-149-5p, hsa-miR-151a-5p, hsa-miR-155-5p, hsa-miR-15a-5p, hsa-miR-15b-5p, hsa-miR-16-1-3p, hsa-miR-16-5p, hsa-miR-17-3p, hsa-miR-17-5p, hsa-miR-181a-5p, hsa-miR-181b-5p, hsa-miR-182-5p, hsa-miR-183-5p,
hsa-miR-185-5p, hsa-miR-186-5p, hsa-miR-18a-5p, hsa-miR-191-5p, hsa-miR-192-5p, hsa-miR-193b-3p, hsa-miR-195-5p, hsa-miR-196a-5p, hsa-miR-19a-3p, hsa-miR-19b-1-5p, hsa-miR-19b-3p, hsa-miR-200a-3p, hsa-miR-200b-3p, hsa-miR-200c-3p, hsa-miR-203a-3p, hsa-miR-204-5p, hsa-miR-20a-5p, hsa-miR-21-5p, hsa-miR-210-3p, hsa-miR-214-3p, hsa-miR-215-5p, hsa-miR-216a-5p, hsa-miR-217-5p, hsa-miR-22-3p, hsa-miR-221-3p,
hsa-miR-222-3p, hsa-miR-224-5p, hsa-miR-23a-3p, hsa-miR-23b-3p, hsa-miR-24-3p, hsa-miR-26a-5p, hsa-miR-26b-5p, hsa-miR-27a-3p, hsa-miR-296-5p, hsa-miR-29a-3p, hsa-miR-29b-3p, hsa-miR-29c-3p, hsa-miR-302a-3p, hsa-miR-302c-3p, hsa-miR-30a-5p, hsa-miR-30b-5p, hsa-miR-30c-5p, hsa-mir-31, hsa-miR-31-5p, hsa-miR-320a-3p, hsa-miR-320b, hsa-miR-320c, hsa-miR-324-3p, hsa-miR-324-5p, hsa-miR-326,
hsa-miR-330-3p, hsa-miR-331-3p, hsa-miR-335-5p, hsa-miR-338-3p, hsa-miR-340-5p, hsa-miR-34a-5p, hsa-miR-34b-3p, hsa-miR-34b-5p, hsa-miR-34c-5p, hsa-miR-365a-3p, hsa-miR-374b-5p, hsa-miR-375-3p, hsa-miR-378a-3p, hsa-miR-423-5p, hsa-miR-424-5p, hsa-miR-425-5p, hsa-miR-429, hsa-miR-449a, hsa-miR-449c-5p, hsa-miR-451a, hsa-miR-484, hsa-miR-494-3p, hsa-miR-503-5p, hsa-miR-519a-3p, hsa-miR-519c-3p,
hsa-miR-519d-3p, hsa-miR-520b-3p, hsa-miR-532-3p, hsa-miR-545-3p, hsa-miR-605-5p, hsa-miR-608, hsa-miR-615-3p, hsa-miR-628-3p, hsa-miR-630, hsa-miR-7-5p, hsa-miR-744-5p, hsa-miR-769-3p, hsa-miR-877-3p, hsa-miR-877-5p, hsa-miR-9-5p, hsa-miR-92a-3p, hsa-miR-93-3p, hsa-miR-93-5p, hsa-miR-940, hsa-miR-98-5p
